Organism: Gallus gallus
Source: Gene Ontology annotations
Aspect: biological process
Evidence codes: IEA electronic annotation

Genes annotated directly (1):
- RFTN1 (raftlin, lipid raft linker 1): involved in, IEA

GO term: T cell antigen processing and presentation
The process in which a T cell expresses antigen (peptide or lipid) on its cell surface in association with an MHC protein complex.
Identifier: GO:0002457
Synonyms: T lymphocyte antigen processing and presentation; T-cell antigen processing and presentation; T-lymphocyte antigen processing and presentation
Parent terms: is a antigen processing and presentation; part of T cell mediated immunity
